Organism: Danio rerio
Source: FishEnrichr library GO Biological Process 2018
Set type: genes annotated to a Gene Ontology biological process

Genes (17):
- nbl1 (NBL1, DAN family BMP antagonist)
- otogl (otogelin-like)
- igf1rb (insulin like growth factor 1b receptor)
- cdh2 (cadherin 2, type 1, N-cadherin (neuronal))
- atp1a1a
- hnf1ba (HNF1 homeobox Ba)
- chsy1 (chondroitin sulfate synthase 1)
- sox10 (SRY-box transcription factor 10)
- ncs1a (neuronal calcium sensor 1a)
- jag1b (jagged canonical Notch ligand 1b)
- lmx1bb (LIM homeobox transcription factor 1, beta b)
- igf1ra (insulin like growth factor 1a receptor)
- tbx1 (T-box transcription factor 1)
- sparc (secreted protein, acidic, cysteine-rich (osteonectin))
- tmie (transmembrane inner ear)
- bmp2b (bone morphogenetic protein 2b)
- smo (smoothened, frizzled class receptor)

Gene list: semicircular canal morphogenesis (GO:0048752)
